Organism: Saccharomyces cerevisiae S288C
Source: Gene Ontology annotations
Aspect: molecular function
Evidence codes: IEA electronic annotation; RCA reviewed computational analysis

Genes annotated directly (1):
- FAS1 (tetrafunctional fatty acid synthase subunit FAS1): enables, IEA; RCA (part of fatty acid biosynthetic process; occurs in cytosol; has input hydron; has input information biomacromolecule; has input NADPH(4-)); RCA (part of fatty acid elongation, saturated fatty acid; occurs in cytosol; has input hydron; has input information biomacromolecule; has input NADPH(4-))

GO term: enoyl-[acyl-carrier-protein] reductase (NADH) activity
Catalysis of the reaction: a 2,3-saturated acyl-[ACP] + NAD+ = a (2E)-enoyl-[ACP] + H+ + NADH.
Identifier: GO:0004318
Parent terms: is a enoyl-[acyl-carrier-protein] reductase [NAD(P)H] activity
